# hindbrain development

Organism: Canis lupus familiaris
Source: Gene Ontology annotations
Aspect: biological process
Evidence codes: IEA electronic annotation

The process whose specific outcome is the progression of the hindbrain over time, from its formation to the mature structure. The hindbrain is the posterior of the three primary divisions of the developing chordate brain, or the corresponding part of the adult brain (in vertebrates, includes the cerebellum, pons, and medulla oblongata and controls the autonomic functions and equilibrium).

Genes annotated directly (3):
- PTF1A (pancreas associated transcription factor 1a): involved in, IEA
- BMP7 (bone morphogenetic protein 7): involved in, IEA
- CTNNB1 (catenin beta 1): involved in, IEA

Further genes annotated to more specific terms (31):
- TTBK2 (tau tubulin kinase 2)
- ATF5 (activating transcription factor 5)
- TRNP1 (TMF1 regulated nuclear protein 1)
- UQCRQ (ubiquinol-cytochrome c reductase complex III subunit VII)
- SEMA4C (semaphorin 4C)
- FZD4 (frizzled class receptor 4)
- CTNNA2 (catenin alpha 2)
- FAIM2 (Fas apoptotic inhibitory molecule 2)
- SEZ6L2 (seizure related 6 homolog like 2)
- SEZ6 (seizure related 6 homolog)
- EN1 (engrailed homeobox 1)
- NOG (noggin)
- ATF2 (activating transcription factor 2)
- GRID2 (glutamate ionotropic receptor delta type subunit 2)
- WNT1 (Wnt family member 1)
- ARL13B (ADP ribosylation factor like GTPase 13B)
- FOXP2 (forkhead box P2)
- SEZ6L (seizure related 6 homolog like)
- PROX1 (prospero homeobox 1)
- NAV2 (neuron navigator 2)
- CLP1 (cleavage factor polyribonucleotide kinase subunit 1)
- WHRN (whirlin)
- KIF14 (kinesin family member 14)
- ZNF365 (zinc finger protein 365)
- CBLN1 (cerebellin 1 precursor)
- HSPA5 (heat shock protein family A (Hsp70) member 5)
- NEUROD2 (neuronal differentiation 2)
- OGDH (oxoglutarate dehydrogenase)
- CEND1 (cell cycle exit and neuronal differentiation 1)
- HAP1 (huntingtin associated protein 1)
- OPHN1 (oligophrenin 1)

Identifier: GO:0030902
Synonyms: rhombencephalon development
Parent terms: is a animal gross anatomical part developmental process; part of brain development
Child terms with annotated genes: cell differentiation in hindbrain (8); cell proliferation in hindbrain (1); cell migration in hindbrain (5); medulla oblongata development (1); hindbrain morphogenesis (13); hindbrain maturation (1); metencephalon development (28)
